Organism: Macaca mulatta
Source: Gene Ontology annotations
Aspect: biological process
Evidence codes: IEA electronic annotation

Genes annotated directly (1):
- RNF34 (ring finger protein 34): involved in, IEA

GO term: regulation of oxygen metabolic process
Any process that modulates the frequency, rate or extent of oxygen metabolic process.
Identifier: GO:2000374
Synonyms: regulation of diatomic oxygen metabolic process; regulation of oxygen metabolism
Parent terms: is a regulation of metabolic process
Regulates: regulates oxygen metabolic process
